mmu-miR-383-5p
Mus musculus, RegNetwork

Targets (272):
Msl2 Fos Adcy1 Bcl2 Hs6st2 Efcab5 Xdh Fat3 Hmgn2 Gckr Ttll3 Skint9 Nav3 Ctnnal1 Rsph3a Abcb7 Ibtk Kansl3 Tuba1a Ptpn23 Ptprm Hnrnph2 Bean1 Cytl1 Klhdc10
Gzma Cyc1 St6galnac3 Ap4b1 Nnat Ncr1 Slbp Arhgap5 Cspg5 Abpb BC017612 Cdk19 Ptpre Slc22a30 Usp34 Dclk1 Stk38l Wipf2 Pcdh17 Tagln3 Meaf6 Slc22a28 Aadat Ppp1cb Ccnyl1
Map7d1 Snx12 Ppp1r2 Gfer Runx2 Ca13 Fryl Pamr1 Afap1l1 Taf9b Muc1 Vegfa Samd4b Stard8 Hcst Rere Nr1d2 Tmem107 Sec62 Krt12 Abhd3 Ormdl3 Dbx2 Pank1 Nr2f1
AI118078 Tex26 Kpnb1 Cisd1 Ptpn20 Gm4767 Slc35a3 Slfn4 App Rapgef2 Trim62 Amer1 Mga Ubr5 Trim3 Prkag1 Atp1b4 Eif4g2 Rbms1 Stmn4 Plcxd3 Adgrl4 Arf6 Tbkbp1 Oas1h
Insl5 Agfg1 Dhx15 Dpyd Tshz1 Myom2 Dio1 Tmem216 Mex3c Asxl2 Rbm26 Rbbp7 Plac1 Gas1 Ppp1r3c Zfp933 Galnt7 Klhdc2 Ncoa5 Mal2 Tmem176b Ube2r2 Gabarap Oprl1 Rsph3b
Lrrtm2 Kif21b Ap3m1 Cfl2 Gabrb3 Arid2 Agtr1a Frmd5 Rsf1 Mtcp1 Taco1 Marchf3 Gm13749 Wbp2nl Plaat1 Dipk2a Scn9a Igbp1 Il10 Zfp410 Cystm1 Skida1 Ube2z Epas1 Tigar
Ctsf Reln Trim13 Gphn Bloc1s6 Cxcl12 Brcc3 Cpe Col4a3 Lpin1 Carf Pgm2l1 Lysmd1 Stau2 4921509C19Rik Abhd15 Sppl3 Spata3 Erlec1 Qtman Sorcs1 Arid5b Il1rap E330018D03Rik Cdo1
Ppm1b Dsg3 Xrn2 Csf3 Elavl2 Fam120c Ccdc22 Slmap Dnmt3a Ctnnb1 Smarcad1 Rmnd5a Spred3 Tmem260 Srgap3 Cdkn2c Erp29 Cmas Slc25a35 Adgrv1 Lrrtm1 Lbp Snx15 Yap1 Pcgf5
Slc29a1 Anapc5 Tac1 Magea10 Itga10 Shmt2 Hnrnpa1 Akt1s1 Brd4 Cfap107 Hspb8 Spop Arhgef12 Prr3 Celf5 Taf12 Rab8a Atp5mg Sidt2 Gdap2 Zc3h11d Crtap Chn1 Nectin3 Prdx3
Zic3 Slc30a4 Cwf19l1 Irf1 Mapkap1 Trappc8 Neurod1 Sst Rsbn1 Adss Nup37 Lin28a Art3 Pgr Serpinb9f Supt6 Dtx4 Cnih1 Lratd1 Pramel5 Senp3 Prkg1 Oprm1 Sox11 Rnase9
Anks3 Vsig2 Ankrd63 Pah Kif5c Ms4a20 Mmp24 BC003266 Nup153 Depdc1b Uggt1 Dpy30 Elovl7 Gadd45g Rufy3 Rasl10b Slc22a29 Pdk3 Slc24a3 Plch2 Adamts18 Slc8a1
